Phenotype: penile hypospadia
Species: Mus musculus
Database: Mouse Genome Informatics, Mammalian Phenotype annotations of single-gene genotypes
Description: a form of male hypospadia where the opening of the male urethra is located on the inferior aspect of the penis
Identifier: MP:0031294
Parent terms: is a hypospadia

Genes whose perturbation gives this phenotype (1):
- Fkbp4 (FK506 binding protein 4): Fkbp4<tm1Shou>/Fkbp4<tm1Shou> PMID:17142810
